# ICOSLG

Organism: Homo sapiens
Source: miEAA, miRTarBase mature

microRNAs (117):
- hsa-miR-3713
- hsa-miR-765
- hsa-miR-1197
- hsa-let-7a-5p
- hsa-miR-6884-3p
- hsa-miR-4275
- hsa-miR-548aj-3p
- hsa-miR-4690-3p
- hsa-let-7f-5p
- hsa-miR-6773-3p
- hsa-miR-7-5p
- hsa-miR-548c-3p
- hsa-miR-3672
- hsa-miR-1226-3p
- hsa-miR-8081
- hsa-miR-937-5p
- hsa-miR-6832-5p
- hsa-miR-619-3p
- hsa-miR-671-5p
- hsa-miR-5193
- hsa-miR-4739
- hsa-miR-627-5p
- hsa-miR-3175
- hsa-miR-7106-5p
- hsa-miR-548ae-3p
- hsa-miR-649
- hsa-let-7e-5p
- hsa-miR-21-5p
- hsa-miR-548aq-3p
- hsa-miR-500b-3p
- hsa-miR-491-5p
- hsa-miR-4733-3p
- hsa-miR-3160-3p
- hsa-miR-6739-3p
- hsa-miR-4781-5p
- hsa-let-7c-5p
- hsa-miR-3132
- hsa-miR-3927-3p
- hsa-miR-939-5p
- hsa-let-7b-5p
- hsa-miR-924
- hsa-miR-483-3p
- hsa-miR-6731-5p
- hsa-miR-1296-3p
- hsa-let-7d-5p
- hsa-miR-4779
- hsa-miR-3150a-3p
- hsa-miR-6856-3p
- hsa-miR-7849-3p
- hsa-miR-4458
- hsa-miR-2114-5p
- hsa-miR-1321
- hsa-let-7i-5p
- hsa-let-7g-5p
- hsa-miR-6799-5p
- hsa-miR-194-3p
- hsa-miR-4714-5p
- hsa-miR-4294
- hsa-miR-618
- hsa-miR-548ah-3p
- hsa-miR-7156-5p
- hsa-miR-5685
- hsa-miR-6818-3p
- hsa-miR-558
- hsa-miR-431-5p
- hsa-miR-8085
- hsa-miR-4487
- hsa-miR-4451
- hsa-miR-6841-3p
- hsa-miR-4666a-3p
- hsa-miR-129-5p
- hsa-miR-3154
- hsa-miR-8055
- hsa-miR-4421
- hsa-miR-766-3p
- hsa-miR-6895-3p
- hsa-miR-5691
- hsa-miR-548x-3p
- hsa-miR-197-5p
- hsa-miR-5699-3p
- hsa-miR-375-3p
- hsa-miR-6825-5p
- hsa-miR-4524a-3p
- hsa-miR-7851-3p
- hsa-miR-4677-5p
- hsa-miR-5088-3p
- hsa-miR-6769a-3p
- hsa-miR-490-3p
- hsa-miR-766-5p
- hsa-miR-6864-3p
- hsa-miR-6763-5p
- hsa-miR-6511b-5p
- hsa-miR-593-3p
- hsa-miR-146a-3p
- hsa-miR-6755-5p
- hsa-miR-98-5p
- hsa-miR-1914-5p
- hsa-miR-665
- hsa-miR-4650-3p
- hsa-miR-4684-5p
- hsa-miR-6879-3p
- hsa-miR-1343-5p
- hsa-miR-4273
- hsa-miR-6805-3p
- hsa-miR-7152-5p
- hsa-miR-3667-3p
- hsa-miR-339-5p
- hsa-miR-6780a-5p
- hsa-miR-4756-5p
- hsa-miR-548j-3p
- hsa-miR-3194-3p
- hsa-miR-7515
- hsa-miR-215-3p
- hsa-miR-4500
- hsa-miR-548am-3p
- hsa-miR-6811-5p
- hsa-miR-6831-5p
